PMC5259899-13287 2016 455 MOESM2 ESM.xlsx-Down-regulated-Unnamed 4
Homo sapiens, Enrichr library Rummagene signatures

Study: PMC5259899
Set type: gene sets mined from supplementary tables of open-access papers
Resource: https://rummagene.com/

Labelled down (369):
BEX2, RGS11, NGFR, RTN4RL1, SHFL, TRPC6, TMEM121B, UNC79, AKNA, FZD5, ASS1, ZIC5, BATF2, TIGD3, GRIK4, F8A1, RHCE, CDA, SKIDA1, FXYD6, DTX1, LRIG3, HAP1, GRIN2B, DAB1,
ZNF483, CADM2, IL1A, AHNAK2, AMIGO1, B3GALT1, GABBR2, TMEM212, F8A3, HRH2, SCGB3A2, CAV1, ELAPOR1, KCNG3, TM7SF3, TFPI2, ANKRD24, METRN, COL14A1, BEAN1, SLC45A1, FEZ1, BEX1, AQP3, PNMA2,
SAMHD1, ARHGEF15, RDM1, CNIH3, EBI3, TOX, NEFM, TSPAN18, SIT1, VSNL1, SOX3, APC2, LRRTM1, FAM124A, STK32B, TMEM253, BEND4, SMIM10L1, NLGN1, LITAF, PAX6, ETNPPL, TKTL1, C2CD4B, FGF23,
FXYD6P3, KHDRBS2, MMP25, PTPRN, CKMT1B, SLC38A3, CD82, ALKAL2, NPAS2, KEL, DDX60, POU2F3, FHDC1, PNMA8B, CXCL2, NUDT7, TM4SF1, PAPLN, DGAT2, ZIC2, KLHDC8A, SLC35F3, CCDC63, GAL3ST1, REEP6,
FEZF1, ARHGAP23, DAZ1, SORL1, TTBK1, WASHC2C, GRIK3, DOK2, GDAP1L1, STOML3, TNN, TCERG1L, ANK2, BMAL2, NRXN2, N4BP3, GRIK5, SEMA5B, NANOG, ANXA8, GLB1L2, IRX5, CELF2, CCL3, CXCL1,
POU2AF3, GSTO2, DLEC1, RUNDC3A, PIPOX, CLYBL, SCN1A, AMBP, NRXN1, RBP7, STK32C, THBS2, KHK, TLE6, TRIM24, CCL3L1, DRD4, PRKCB, C3, RABGAP1L, KCNIP2, SLC38A4, SLC22A3, LRRC4B, SLC24A3,
TPSG1, RFX4, PDK4, DPYSL5, RASGEF1C, OLFM3, ADRA1A, NLGN3, FBXL13, BSND, FGFBP3, IFIT1B, CHODL, SYT6, ACADSB, SLC25A21, PLEKHB1, FMN2, GALNT9, DISP3, PROK2, HCLS1, OGDHL, CXCL3, LEFTY1,
PODNL1, PTPRO, EIF4E3, CKMT1A, DAZL, CDCA7L, RHD, FOXE3, TRPM2, SLC9B1, TCL1B, PPP1R16B, HS3ST2, PRRT3, POU3F1, GLIPR1, CELF5, GDAP1, UNC5A, GARIN1B, LHFPL4, AP3B2, MAP6, ZNF488, PLPP2,
ABLIM3, IFIT1, THSD7B, NCAM2, CACNA1G, POU5F1B, SALL2, IGSF21, SLC24A5, POU5F1, IGFBP6, CSMD2, FAM131B, SLFN11, CYFIP2, SPP1, GAD2, PPP1R1A, TNNI3, TMEM178A, PGA5, ANO3, TESC, IFI35, PLLP,
MAP7D2, LGR4, GIPC3, COL9A1, OLFML2A, PCDHGA10, SERPINF1, MAOB, IGFBPL1, TERF1, ESAM, LDHC, LARGE2, PROC, HBQ1, KISS1R, CA11, FAM174B, TMEM145, SPIB, SEC14L5, HECW1, DPPA4, TMEM63C, XKR9,
NANOGP1, ATP2B2, NHLRC1, NME5, TMEM121, ATL1, GRIA4, DHDH, ATP6V1B1, CNNM1, DAZ2, TLDC2, FUCA1, BSN, HHEX, SCARF1, GLDC, HYKK, AK5, BCL11A, ADAMTS8, SLC5A5, IDO1, ACOXL, FLI1,
MMP9, SCUBE2, AGAP2, FGF5, DAZ4, ST8SIA3, SHISAL1, SLFN13, EAF2, FCHO1, RASGRP2, RAP1GAP2, PPM1J, NKAIN1, CAPS2, CPT1A, MYBPC1, STOX1, F8A2, RASAL3, GRID1, TRIM34, WASHC2A, EFCC1, ABTB3,
UNC13A, TSGA10IP, ANXA8L1, NIBAN1, GPR153, FAM3B, PGA3, F2RL2, BEST2, CYP26A1, GPRIN2, SLC51A, CALCR, SH2D3C, DNAAF3, NANOGP8, DAZ3, LRRN3, SLC16A14, AIM2, PGA4, SOX2, NFIX, WNT10B, LINGO3,
ATP1B2, MEOX1, E2F2, OTX2, CCL18, ARHGAP18, ABI3, TTYH1, RGS9, HS3ST5, STAMBPL1, NR5A2, LDHD, SLC1A1, VGF, EFCAB10, COL5A3, C1R, WNT8B, FBXL16, NPTX1, ASB2, ALOX12B, SCAMP5, MADCAM1,
HSD11B2, CCL3L3, CER1, FA2H, RAB6B, PLXNB3, CHRNB4, PTGDR, IRX2, MCTP1, DOCK2, PSMB8, MCF2L, FAM20C, ITGA6, SCG3, MYADML2, KLK10, KLHL14
